# isopeptide cross-linking via N6-(L-isoglutamyl)-L-lysine

Organism: Homo sapiens
Source: Gene Ontology annotations
Aspect: biological process
Evidence codes: TAS traceable author statement

The formation of an isopeptide cross-link between peptidyl-lysine and peptidyl-glutamine to produce N6-(L-isoglutamyl)-L-lysine.

Genes annotated directly (1):
- IVL (involucrin): involved in, TAS PMID:1601889

Identifier: GO:0018153
Parent terms: is a peptidyl-lysine modification; is a isopeptide cross-linking
